Organism: Homo sapiens
Source: Harmonizome dataset GeneSigDB Published Gene Signatures
Set type: PubMedID
Association: gene-PubMedID associations by PubMedID of publication reporting gene signature
Measurement: association by data aggregation

Genes (22):
WT1, KLF11, MATR3, RBM39, DEDD, NSD2, PHOX2B, ZMYND11, YBX3, APEX2, RHOH, PGAP2, H3C12, MYBL1, NRIP1, ATRX, CDX1, ZFP36L1, FOXO3, ZKSCAN4, MITF, PTP4A1

Set: 15355895-Table2d
Study: PMID:15355895
Link: http://genesigdb.org/genesigdb/signaturedetail.jsp?signatureId=15355895-Table2d
